negative regulation of secretion of lysosomal enzymes
Bos taurus, Gene Ontology annotations

Any process that decreases the rate, frequency or extent of secretion of lysosomal enzymes, the controlled release of lysosomal enzymes by a cell.

Identifier: GO:0090341
Parent terms: is a negative regulation of protein secretion; is a regulation of secretion of lysosomal enzymes
Regulates: negatively regulates secretion of lysosomal enzymes
Aspect: biological process
Evidence codes: IEA electronic annotation

Genes annotated directly (1):
- NR1H3 (nuclear receptor subfamily 1 group H member 3): involved in, IEA
